Organism: Mus musculus
Source: Gene Ontology annotations
Aspect: biological process
Further genes annotated only to more specific terms: 352
Evidence codes: IDA direct assay; IMP mutant phenotype

Genes annotated directly (6):
- Abcc9 (ATP-binding cassette, sub-family C member 9): acts upstream of or within, IMP PMID:20935152
- Abcg2 (ATP binding cassette subfamily G member 2 (Junior blood group)): acts upstream of or within, IMP PMID:20829509
- Col6a1 (collagen, type VI, alpha 1): acts upstream of or within, IMP PMID:22343710
- Nppc (natriuretic peptide type C): involved in, IMP PMID:29501420
- Slc1a1 (solute carrier family 1 (neuronal/epithelial high affinity glutamate transporter, system Xag), member 1): acts upstream of or within, IMP PMID:25350110 | involved in, IMP PMID:29720605
- Trpc2 (transient receptor potential cation channel, subfamily C, member 2): involved in, IDA PMID:27916458; IDA PMID:34186026

GO term: response to decreased oxygen levels
Any process that results in a change in state or activity of a cell or an organism (in terms of movement, secretion, enzyme production, gene expression, etc.) as a result of a stimulus reflecting a decline in the level of oxygen.
Identifier: GO:0036293
Synonyms: response to lowered oxygen levels
Parent terms: is a response to oxygen levels
Child terms with annotated genes: response to hypoxia (322); response to anoxia (3); cellular response to decreased oxygen levels (172); response to oxygen-glucose deprivation (11)
